Organism: Mus musculus
Source: MSigDB 2026.2.Mm, GO molecular function

Members (9):
Pml Ankle1 Cpe Myt1l Nudt16 Rnpep P2rx2 Slc11a2 Epas1

Gene list: GOMF_COBALT_ION_BINDING
cobalt ion binding
Exact source: GO:0050897
